GO term: termination of RNA polymerase II transcription, poly(A)-coupled
Species: Sus scrofa
Database: Gene Ontology annotations
Description: An RNA polymerase II transcription termination process in which cleavage and polyadenylylation of the mRNA 3' end are coupled to transcription termination.
Identifier: GO:0030846
Parent terms: is a termination of RNA polymerase II transcription
Aspect: biological process
Evidence codes: IBA biological aspect of ancestor

Genes annotated directly (2):
- PCF11 (PCF11 cleavage and polyadenylation factor subunit): involved in, IBA
- SCAF8 (SR-related CTD associated factor 8): involved in, IBA
